# Alkaline phosphatase raised

Organism: Homo sapiens
Source: DisGeNET, all sources
Class: Finding

Score 0.3 or more (1):
PIGB

Score 0.1 to 0.3 (54):
CLCN7, CYP27B1, GPC1, HNF4A, HNRNPA1, HNRNPA2B1, IL12A, IL12RB1, IRF5, LBR, TNFRSF11B, ABCB4, PHEX, POU2AF1, PTH1R, RB1, SLC2A2, SPIB, AKR1D1, TP53, VCP, VDR, FGF23, ABCB11, TNFRSF11A,
SQSTM1, CYP7B1, PIGL, PLEKHM1, TNFSF15, SLC25A13, TCIRG1, CHEK2, SIK3, TNPO3, COG4, PGAP2, SOST, TRPV6, PIGV, FAM20C, CCDC47, ZNF687, FKBP10, ELMO2, MMEL1, PIGO, PIGY, PGAP3, CYP2R1,
SLC34A3, VMA12, SGMS2, PIGW

UMLS: C0151849
